P-Nitrobenzenesulfonamide
Homo sapiens, Probes & Drugs

Targets (12):
- CA1 (carbonic anhydrase 1): biochemical pActivity 9.7
- CA12 (carbonic anhydrase 12): biochemical pActivity 9.7
- CA13 (carbonic anhydrase 13): biochemical pActivity 9.7
- CA14 (carbonic anhydrase 14): biochemical pActivity 9.7
- CA2 (carbonic anhydrase 2): biochemical pActivity 6.4
- CA3 (carbonic anhydrase 3): biochemical pActivity 9.7
- CA4 (carbonic anhydrase 4): biochemical pActivity 9.7
- CA5A (carbonic anhydrase 5A): biochemical pActivity 5.38
- CA5B (carbonic anhydrase 5B): biochemical pActivity 9.7
- CA6 (carbonic anhydrase 6): biochemical pActivity 9.7
- CA7 (carbonic anhydrase 7): biochemical pActivity 9.7
- CA9 (carbonic anhydrase 9): biochemical pActivity 9.7
